Structure: transmedullary neuron Tm4
Species: Drosophila melanogaster
Database: Alliance of Genome Resources curated wild-type expression
Description: Transmedullary narrow field neuron that terminates in lobula layers 1, 2 and 4 with bleb-type arborizations, and with fine arborizations in layer 3. It displays fine arborizations in medulla layers M2, M3, M4 and M9, and has bleb-type arborizations in layers M2, M4, and M9 (Morante and Desplan, 2008; Fischbach and Dittrich, 1989). In the medulla, receives input from lamina monopolar neuron L2 and centrifugal neuron C3 (Takemura et al., 2013). In lobula layer 1, it outputs to T5 neurons (Shinomiya et al., 2014). It seems to be capable of both cholinergic and GABAergic neurotransmission. There is usually one of these cells per optic column (Nern et al., 2025).
Identifier: FBbt:00003792
Synonyms: Tm4
Parent terms: is a narrow field transmedullary neuron; is a Notch ON hemilineage secondary neuron; is a adult cholinergic neuron; is a adult GABAergic neuron

Genes expressed here (6):
- Rdl (Resistant to dieldrin): (adult stage, transcript expression) PMID:31535971
- GluClalpha (Glutamate-gated chloride channel subunit alpha): (adult stage, transcript expression) PMID:31535971
- Wnt4 (Wnt oncogene analog 4): (adult stage, in situ reporter) PMID:33149298
- DIP-epsilon (Dpr-interacting protein epsilon): (adult stage, in situ reporter) PMID:30467080
- ap (apterous): (adult stage, in situ reporter) PMID:18403201
- ChAT (Choline acetyltransferase): (adult stage, in situ reporter) PMID:21120933
